Organism: Homo sapiens
Source: miEAA, NPInter precursor

microRNAs (2):
- hsa-mir-216b
- hsa-mir-99b

microRNA set: OAT
